GO term: ABC-type vitamin B12 transporter activity
Species: Rattus norvegicus
Database: Gene Ontology annotations
Description: Enables the transfer of a solute or solutes from one side of a membrane to the other according to the reaction: vitamin B12(out) + ATP + H2O = ADP + an vitamin B12(in) + H+ + phosphate. Vitamin B12 is alkylcob(III)alamin.
Identifier: GO:0015420
Synonyms: ATP-dependent vitamin B12 transmembrane transporter activity; ATPase-coupled cobalamin transmembrane transporter activity; cobalamin ABC transporter; vitamin B12 ABC transporter activity
Parent terms: is a vitamin transmembrane transporter activity; is a ABC-type transporter activity
Aspect: molecular function
Evidence codes: IEA electronic annotation; ISO sequence orthology

Genes annotated directly (3):
- Abcc1 (ATP binding cassette subfamily C member 1): enables, IEA; ISO
- Abcd4 (ATP binding cassette subfamily D member 4): enables, IEA; ISO
- Lmbrd1 (LMBR1 domain containing 1): enables, ISO
